# Nrd1 complex

Organism: Saccharomyces cerevisiae S288C
Source: Gene Ontology annotations
Aspect: cellular component
Evidence codes: IBA biological aspect of ancestor; IDA direct assay; NAS non-traceable author statement

A complex that functions in transcription termination of RNA polymerase II transcribed non-coding RNAs. This complex interacts with the carboxy-terminal domain (CTD) of PolII and the terminator sequences in the nascent RNA transcript. In yeast this complex consists of Nrd1p, Nab3p, and Sen1p.

Genes annotated directly (3):
- NRD1 (Nrd1 complex RNA-binding subunit): part of, IDA PMID:10655211; NAS PMID:18342605; IBA
- NAB3 (Nab3p): part of, IDA PMID:10655211; NAS PMID:18342605
- SEN1 (DNA/RNA helicase SEN1): part of, IDA PMID:16427013; NAS PMID:18342605

Identifier: GO:0035649
Parent terms: is a protein-containing complex
